GO term: L-citrulline biosynthetic process
Species: Arabidopsis thaliana
Database: Gene Ontology annotations
Description: The chemical reactions and pathways resulting in the formation of L-citrulline, N5-carbamoyl-L-ornithine, an alpha amino acid not found in proteins.
Identifier: GO:0019240
Synonyms: citrulline anabolism; citrulline biosynthesis; citrulline formation; citrulline synthesis
Parent terms: is a amino acid biosynthetic process; is a non-proteinogenic amino acid biosynthetic process
Aspect: biological process
Evidence codes: IBA biological aspect of ancestor

Genes annotated directly (1):
- OTC (ornithine carbamoyltransferase): involved in, IBA
